KEGG_DRUG_METABOLISM_OTHER_ENZYMES
Homo sapiens, MSigDB 2026.2.Hs, KEGG legacy pathways

Drug metabolism - other enzymes

Exact source: hsa00983

Members (51):
- CDA (cytidine deaminase)
- CES1 (carboxylesterase 1)
- CES2 (carboxylesterase 2)
- CES5A (carboxylesterase 5A)
- CYP2A13 (cytochrome P450 family 2 subfamily A member 13)
- CYP2A6 (cytochrome P450 family 2 subfamily A member 6)
- CYP2A7 (cytochrome P450 family 2 subfamily A member 7)
- CYP3A4 (cytochrome P450 family 3 subfamily A member 4)
- CYP3A43 (cytochrome P450 family 3 subfamily A member 43)
- CYP3A5 (cytochrome P450 family 3 subfamily A member 5)
- CYP3A7 (cytochrome P450 family 3 subfamily A member 7)
- DPYD (dihydropyrimidine dehydrogenase)
- DPYS (dihydropyrimidinase)
- GMPS (guanosine monophosphate synthase)
- GUSB (glucuronidase beta)
- HPRT1 (hypoxanthine phosphoribosyltransferase 1)
- IMPDH1 (inosine monophosphate dehydrogenase 1)
- IMPDH2 (inosine monophosphate dehydrogenase 2)
- ITPA (inosine triphosphatase)
- NAT1 (N-acetyltransferase 1)
- NAT2 (N-acetyltransferase 2)
- TK1 (thymidine kinase 1)
- TK2 (thymidine kinase 2)
- TPMT (thiopurine S-methyltransferase)
- TYMP (thymidine phosphorylase)
- UCK1 (uridine-cytidine kinase 1)
- UCK2 (uridine-cytidine kinase 2)
- UCKL1 (uridine-cytidine kinase 1 like 1)
- UGT1A1 (UDP glucuronosyltransferase family 1 member A1)
- UGT1A10 (UDP glucuronosyltransferase family 1 member A10)
- UGT1A3 (UDP glucuronosyltransferase family 1 member A3)
- UGT1A4 (UDP glucuronosyltransferase family 1 member A4)
- UGT1A5 (UDP glucuronosyltransferase family 1 member A5)
- UGT1A6 (UDP glucuronosyltransferase family 1 member A6)
- UGT1A7 (UDP glucuronosyltransferase family 1 member A7)
- UGT1A8 (UDP glucuronosyltransferase family 1 member A8)
- UGT1A9 (UDP glucuronosyltransferase family 1 member A9)
- UGT2A1 (UDP glucuronosyltransferase family 2 member A1 complex locus)
- UGT2A3 (UDP glucuronosyltransferase family 2 member A3)
- UGT2B10 (UDP glucuronosyltransferase family 2 member B10)
- UGT2B11 (UDP glucuronosyltransferase family 2 member B11)
- UGT2B15 (UDP glucuronosyltransferase family 2 member B15)
- UGT2B17 (UDP glucuronosyltransferase family 2 member B17)
- UGT2B28 (UDP glucuronosyltransferase family 2 member B28)
- UGT2B4 (UDP glucuronosyltransferase family 2 member B4)
- UGT2B7 (UDP glucuronosyltransferase family 2 member B7)
- UMPS (uridine monophosphate synthetase)
- UPB1 (beta-ureidopropionase 1)
- UPP1 (uridine phosphorylase 1)
- UPP2 (uridine phosphorylase 2)
- XDH (xanthine dehydrogenase)
